Organism: Caenorhabditis elegans
Source: Alliance of Genome Resources disease annotations
Evidence codes: IEA electronic annotation

Associated genes (1):
- arl-6 (ADP-ribosylation factor-like protein 6): implicated via orthology, IEA based on ARL6 (Hsa)

Disease: retinitis pigmentosa 55
A retinitis pigmentosa that has material basis in mutation in the ARL6 gene on chromosome 3q11.2.
Identifier: DOID:0110370
Synonyms: RP55
Parent terms: is a retinitis pigmentosa
